Organism: Danio rerio
Source: Alliance of Genome Resources disease annotations
Evidence codes: IEA electronic annotation

Associated genes (1):
- fktn (fukutin): implicated via orthology, IEA based on FKTN (Hsa)

Disease: dilated cardiomyopathy 1X
A dilated cardiomyopathy that has material basis in mutation in the FKTN gene on chromosome 9q31.
Identifier: DOID:0110444
Synonyms: CMD1X; dilated cardiomyopathy, with mild or no proximal muscle weakness
Parent terms: is a autosomal recessive disease; is a dilated cardiomyopathy
